Disease: blastomycosis
Species: Rattus norvegicus
Database: Rat Genome Database disease ontology annotations
Description: A primary systemic mycosis that results in a systemic fungal infection, has material basis in Blastomyces dermatitidis, transmitted by airborne spores and has symptom skin lesions, has symptom lung lesions and has symptom pleural thickening.
Identifier: DOID:12663
Synonyms: blastomyces dermatitidis Infection; blastomycoses; blastomycotic infection; Chicago disease; Gilchrist's Disease; Gilchrist Disease
Parent terms: is a primary systemic mycosis; is a dermatomycosis; is a Fungal Lung Diseases
Evidence codes: ISO sequence orthology

Genes annotated directly (1):
- Gc (vitamin D binding protein): susceptibility, ISO PMID:25459678
